ribose phosphate diphosphokinase complex
Xenopus tropicalis, Gene Ontology annotations

A protein complex having ribose phosphate diphosphokinase activity.

Identifier: GO:0002189
Synonyms: phosphoribosylpyrophosphate synthetase complex; PRPP synthetase complex
Parent terms: is a transferase complex, transferring phosphorus-containing groups
Aspect: cellular component
Evidence codes: IBA biological aspect of ancestor

Genes annotated directly (1):
- prps1 (phosphoribosyl pyrophosphate synthetase 1): part of, IBA
